# dystonia 37, early-onset with striatal lesions

Organism: Rattus norvegicus
Source: Alliance of Genome Resources disease annotations
Evidence codes: IEA electronic annotation

A dystonia characterized by the onset of progressive dystonia, dysphagia, and choreoathetosis in the first months or years of life that has material basis in homozygous or compound heterozygous mutations in the NUP54 gene on chromosome 4q21.

Associated genes (1):
- Nup54 (nucleoporin 54): implicated via orthology, IEA based on NUP54 (Hsa)

Identifier: DOID:0060956
Synonyms: DYT37
Parent terms: is a autosomal recessive disease; is a dystonia
